Organism: Homo sapiens
Source: ChEA3 tissue library, breast
Content: genes co-expressed with the factor in samples of this tissue

Co-expressed genes (300):
ORC5, PSMC2, RINT1, PMPCB, PUS7, ZBED8L, CPSF3, KAT14, ZSCAN32, PRELID3B, ANKIB1, CSTF1, ZNF572, SRPK2, CBLL1, POLR3C, UTP14A, DLD, SLC25A13, RBMX2, TADA1, ZNF627, BOLA1, ZFP62, CEP15,
TASP1, PMS2P1, TNPO3, EPB41L5, ZNF146, TAF11, HENMT1, MSL3B, BCAS2, GOLT1A, PFDN4, PSMD4, RPL12, ZNF174, ARPC1A, SIKE1, DBF4, RTF2, THUMPD3, RNF139, RBMX, HACL1, NIF3L1, FAM185A, BUD31,
FTSJ3, TYW2, XRN2, METTL18, SLC35A1, GPHRB, GZF1, COIL, RPE, RP9, ZNF138, TIMCC, CCDC121, RPL30, GTF3C3, STARD7, CHCHD4, PSPC1, ZNF398, ZFP1, SF3B6, WDR20, TLK2, RPS7, DHX40,
NRAS, NOL11, ALKBH4, TRMT10A, DNAAF2, RAD54B, CRNKL1, KMT5B, ZNF354A, ZNF12, ZSCAN9, SMG8, ALKBH1, ZNF287, EAPP, ZNF77, RPL26L1, NBN, RBAK, RAE1, DYNLRB2, RPL32, THOC7, C2orf76, SETD3,
KANSL2, LYSET, RBM8A, RGS9BP, ZNF227, ZNF322, C18ORF21, PARS2, NSMCE2, MRPS9, ARHGAP12, RP11-554D14.2, ZNF184, VCPKMT, BNIP1, MNAT1, BOD1, SFXN4, ALKBH2, ZNF217, PARD6B, ZNF232, CBX8, RAD17, HMGN1,
TMEM18, OXSM, ZNF443, PSMB5, ZNF48, RPS27, ZNF410, ASNSD1, GPHRA, GINS1, PSME1, DPY30, SMN2, ZNF823, TMEM183A, RSL1D1, FAF2, CDK5, NTAQ1, POLR3F, CCDC112, COX7A2L, PDCL3, POP7, ASB7,
TUBD1, RPS6KB1, SRBD1, MTIF2, ZNF845, NDUFB9, RPRD1A, ZNF887P, PSMA4, CDC23, HEATR6, PEX7, HLTF, NHP2, CSDE1, DPM1, ZC3HC1, KRIT1, MRPL50, BAG5, UBE2T, PIGC, PPP4R2, TSN, CPAP,
SKIC8, RMDN1, TRMT5, MYL12B, RBM4B, PPP6R3, MTERF1, MRPL27, ZBED8, AAGAB, PTRH2, MOAP1, EIF2S1, SAP30BP, RP11-146B14.1, HAX1, MCM7, COPS6, MAP10, RDH14, ZNF57, PDCD2, ZBTB6, AGGF1, ZBTB10,
SPTSSB, FAM171B, FKBPL, EMC2, DNMT3B, MRM2, GSKIP, KLHL12, MB21D2, JADE3, TDRKH, R3HCC1L, TCFL5, SLC25A14, DNAJC2, UFSP1, NELFCD, SLC25A5, OTUD6B, MTFR1, STX6, RPL39, SERTAD3, ZNF821, ANKRD46,
NANP, MMADHC, MRPL9, SUMO1, ZNF510, ZNF449, TBK1, INTS2, PPM1G, TOP2B, RNF20, RPL4, DMRTA1, FASTKD3, SLC25A38, MAIP1, DNA2, SUPT16H, GID8, MRPL19, CBX2, SETDB1, GOLGA5, TMEM126A, CDK7,
NUDT12, RPS18, APPBP2, PRKRIP1, C8orf76, ATP5MF-PTCD1, PPM1D, SAMTOR, HNRNPA1P16, PET117, NAPEPLD, INTS14, NR2C2AP, IFT43, AIFM1, MTERF3, SP3, SPOPL, TMEM97, PSMG2, KBTBD4, NMD3, PPAT, CCDC59, PDAP1,
ZNF14, NOL10, EIF3E, MIER3, FIS1, CPNE3, ZNF691, RIDA, PSMB4, PSMD10, PMS2, LRRC1, SCAF8, MKS1, HMGB3, DDX20, RAB22A, TAF7, DCAF13, PRMT6, OSGIN2, RPL7A, TATDN1, MRPL21, YBEY

Transcription factor: ZSCAN21 (zinc finger and SCAN domain containing 21)
